GO term: resolution of meiotic recombination intermediates
Species: Bos taurus
Database: Gene Ontology annotations
Description: The cleavage and rejoining of intermediates, such as Holliday junctions, formed during meiotic recombination to produce two intact molecules in which genetic material has been exchanged.
Identifier: GO:0000712
Parent terms: is a meiosis I cell cycle process; part of reciprocal meiotic recombination
Aspect: biological process
Evidence codes: IBA biological aspect of ancestor; IEA electronic annotation; ISS sequence or structural similarity

Genes annotated directly (4):
- SHOC1 (shortage in chiasmata 1): involved in, IEA; IBA
- CENPX (centromere protein X): involved in, ISS; IBA; IEA
- FANCM (FA complementation group M): involved in, IEA
- CENPS (centromere protein S): involved in, IEA; ISS; IBA

Genes annotated directly: involved in, IBA (5):
- ANKLE1 (ankyrin repeat and LEM domain containing 1)
- ERCC4 (ERCC excision repair 4, endonuclease catalytic subunit)
- HFM1 (helicase for meiosis 1)
- RMI1 (RecQ mediated genome instability 1)
- TOP2A (DNA topoisomerase II alpha)
